Organism: Homo sapiens
Source: miEAA, miRWalk GO mature

microRNAs (46):
- hsa-let-7f-5p
- hsa-miR-100-5p
- hsa-miR-101-3p
- hsa-miR-10a-5p
- hsa-miR-1229-3p
- hsa-miR-125a-5p
- hsa-miR-125b-5p
- hsa-miR-1301-3p
- hsa-miR-149-5p
- hsa-miR-151a-5p
- hsa-miR-16-5p
- hsa-miR-17-5p
- hsa-miR-182-5p
- hsa-miR-18a-3p
- hsa-miR-192-5p
- hsa-miR-193b-3p
- hsa-miR-215-5p
- hsa-miR-222-3p
- hsa-miR-23a-3p
- hsa-miR-23b-3p
- hsa-miR-24-3p
- hsa-miR-26a-5p
- hsa-miR-26b-5p
- hsa-miR-30b-5p
- hsa-miR-30e-5p
- hsa-miR-3127-5p
- hsa-miR-3181
- hsa-miR-320a-3p
- hsa-miR-320b
- hsa-miR-324-3p
- hsa-miR-324-5p
- hsa-miR-331-3p
- hsa-miR-335-5p
- hsa-miR-339-3p
- hsa-miR-378a-3p
- hsa-miR-423-5p
- hsa-miR-484
- hsa-miR-615-3p
- hsa-miR-629-3p
- hsa-miR-652-3p
- hsa-miR-744-5p
- hsa-miR-877-3p
- hsa-miR-877-5p
- hsa-miR-92a-3p
- hsa-miR-93-5p
- hsa-miR-99a-5p

microRNA set: GO0022857 transmembrane transporter activity
